# autosomal dominant nonsyndromic deafness 9

Organism: Xenopus tropicalis
Source: Alliance of Genome Resources disease annotations
Evidence codes: IEA electronic annotation

An autosomal dominant nonsyndromic deafness that is characterized by postlingual onset in the second decade with high frequency progressive hearing loss and has material basis in mutation in the COCH gene on chromosome 14q12.

Associated genes (1):
- coch (cochlin): implicated via orthology, IEA based on COCH (Hsa), Coch (Mmu)

Identifier: DOID:0110593
Synonyms: autosomal dominant deafness 9; AUTOSOMAL DOMINANT NONSYNDROMIC HEARING LOSS 9; DFNA9
Parent terms: is a autosomal dominant nonsyndromic deafness
